Relations of Homo sapiens RXFP3 in curated interaction databases, through Pathway Commons

RXFP3 interacts with APP (BioGRID) [PMID 21832049]; ENO1 (IntAct/BioGRID) [PMID 28298427]; GNAS (IntAct/BioGRID) [PMID 28298427]; HSP90B1 (IntAct/BioGRID) [PMID 28298427]; KATNB1 (IntAct/BioGRID) [PMID 28298427]; NCKIPSD (IntAct/BioGRID) [PMID 28298427]; RLN3 (BioGRID) [PMID 22257012, 24615237]; TMEM248 (IntAct/BioGRID) [PMID 28298427]; TTC19 (IntAct/BioGRID) [PMID 28298427]; YWHAE (IntAct/BioGRID) [PMID 28298427].